GO term: ganglioside GM2 binding
Species: Bos taurus
Database: Gene Ontology annotations
Description: Binding to ganglioside GM2.
Identifier: GO:1905574
Parent terms: is a carboxylic acid binding; is a ganglioside binding
Aspect: molecular function
Evidence codes: IEA electronic annotation

Genes annotated directly (1):
- PSAP (prosaposin): enables, IEA
